microRNA set: Ppp3r1
Species: Mus musculus
Database: miEAA, miRTarBase mature

microRNAs (8):
- mmu-let-7b-5p
- mmu-miR-17-5p
- mmu-miR-30e-5p
- mmu-miR-26a-5p
- mmu-miR-340-5p
- mmu-miR-181a-5p
- mmu-miR-324-3p
- mmu-miR-9-5p
